semaphorin-plexin signaling pathway
Homo sapiens, Harmonizome dataset GO Biological Process Annotations 2023

A series of molecular signals generated as a consequence of a semaphorin receptor (composed of a plexin and a neurophilin) binding to a semaphorin ligand. (Gene Ontology, GO_0071526)

Link: http://amigo.geneontology.org/amigo/term/GO_0071526
Set type: biological process
Association: gene-biological process associations from curated gene annotations
Measurement: association by literature curation

Genes (35):
- ARHGDIA (Rho GDP dissociation inhibitor alpha)
- FARP2 (FERM, ARH/RhoGEF and pleckstrin domain protein 2)
- FLNA (filamin A)
- MET (MET proto-oncogene, receptor tyrosine kinase)
- NELL1 (neural EGFL like 1)
- NELL2 (neural EGFL like 2)
- PLXNA2 (plexin A2)
- PLXNA3 (plexin A3)
- PLXNA4 (plexin A4)
- PLXNB1 (plexin B1)
- PLXNB2 (plexin B2)
- PLXNB3 (plexin B3)
- PLXND1 (plexin D1)
- RAC1 (Rac family small GTPase 1)
- SEMA3A (semaphorin 3A)
- SEMA3B (semaphorin 3B)
- SEMA3C (semaphorin 3C)
- SEMA3D (semaphorin 3D)
- SEMA3E (semaphorin 3E)
- SEMA3F (semaphorin 3F)
- SEMA3G (semaphorin 3G)
- SEMA4A (semaphorin 4A)
- SEMA4B (semaphorin 4B)
- SEMA4C (semaphorin 4C)
- SEMA4D (semaphorin 4D)
- SEMA4F (ssemaphorin 4F)
- SEMA4G (semaphorin 4G)
- SEMA5A (semaphorin 5A)
- SEMA5B (semaphorin 5B)
- SEMA6A (semaphorin 6A)
- SEMA6B (semaphorin 6B)
- SEMA6C (semaphorin 6C)
- SEMA6D (semaphorin 6D)
- SEMA7A (semaphorin 7A (JohnMiltonHagen blood group))
- SH3BP1 (SH3 domain binding protein 1)
